Hematocrit procedure
Homo sapiens, DisGeNET, all sources

UMLS: C0018935
Class: Laboratory Procedure

Score 0.1 to 0.3 (138):
ABO, ZFHX3, ATP2B1, MYRF, TMEM258, CACNA1C, CELSR2, ESR2, MECOM, FCGR2A, G6PD, GCKR, GMDS, GNB2, HBB, HBE1, HBG2, HFE, HK1, HLA-A, HLA-DQA1, HNF4A, HOXD10, HOXD11, ITPK1,
LIPC, FADS1, SMAD7, MITF, AFF1, MTX1, PFAS, PFKM, PLCG1, PPARG, PRKAR1B, PRKCE, PROX1, PRRG2, PVT1, RREB1, ATXN2, SIM2, SLC34A1, SNRPA, DENND2B, TCF7L2, TFR2, THBS3, TRPS1,
VAV2, VEGFA, VLDLR, WNT3, WNT7B, SLC30A3, KLF7, ALDH1A2, ZPR1, AP3D1, BAZ1B, GPRC5A, FADS2, MRPL33, SH2B3, CERT1, DLEU1, RGS14, HBS1L, KIF1B, STAB1, ACSBG1, ZC3H4, SIK3, ABCA6,
PSD4, CLDN14, STK36, TFCP2L1, NOSIP, ACTL6B, PRKAG2, POLK, A4GALT, SEMA5B, EGLN1, HYDIN, BCAS3, PXK, MNS1, MAML3, ZCCHC8, ARHGEF40, RANBP10, SHROOM3, MARK4, SUGP1, PRDM16, RBKS, SLC39A8,
FTO, PNPLA3, TMEM163, VMP1, SBF2, DOT1L, L3MBTL3, EGLN2, EGLN3, KLHL29, APOA5, ZNF641, ACMSD, NRG4, DNAH2, ZFPM1, TMPRSS6, GLIS3, CYP2F2P, NYAP1, DCDC1, TEX9, LINC01118, TEX41, VLDLR-AS1,
CATSPER2P1, ZYG11A, MIR4435-2HG, CDKN2B-AS1, CCNT2-AS1, EOLA2-DT, LINC00649, LINC01968, RAB4B-EGLN2, LIPC-AS1, LINC02210-CRHR1, SOCAR, MECOM-AS1
